Organism: Homo sapiens
Source: Harmonizome dataset DepMap CRISPR Gene Dependency
Set type: cell line
Association: gene-cell line associations by sensitivity of cell line to gene knockdown
Measurement: relative cell proliferation

Genes (836):
RAB2A, TOR1A, SERPINH1, SCARA3, STXBP5, PIWIL2, USP50, SLC7A7, TTLL2, NACAD, WDR17, BCR, TBCEL, ZDHHC1, PPFIA2, SLC25A43, KIR3DL3, PSMA8, CHPF2, CAMKK1, EFEMP1, CHST11, DHRS7, SPMAP2, C5orf47,
CDO1, NCOA1, TJP2, HPSE2, CEACAM1, MMP20, GRM6, SLC45A1, SLC6A13, LYL1, STRADA, FEV, ATP13A4, ZNF549, PATE4, PAPSS1, CUL9, BRCC3, GPT, CAPSL, ARHGEF10, ABL1, ALPL, ADGRF4, UCP1,
HABP4, FAR1, GPR157, ADAMTS6, MTCL1, CACNG2, DHRS2, ZNF235, TMEM156, CUBN, RALGAPB, BORCS5, TAS2R50, MLH3, NUDT1, AADACL3, NEFM, EEF1AKMT2, UTS2B, RNF146, AKT3, CIMAP1A, PDE1C, ZNF136, DIP2C,
AKAP12, RC3H1, FAM228A, OXSR1, ASB17, SLC14A1, OR8B8, ZNF616, OR56B4, OR2T35, CYP2J2, STAT5B, NKD1, CCDC33, FGF12, FIRRM, UGT1A8, PRKCSH, GOLGA3, NKX2-4, BOC, ABHD12, TMED9, FRMPD4, PPARD,
SERPINB12, SDC4, STEAP2, FIGNL1, SPATA16, SAXO1, ERBB4, CYP2B6, GPR75, INIP, TNFRSF17, ASB7, TBC1D32, ZNF750, SETD7, ADAM21, TAAR6, ZNF354C, NID1, SERPINE3, SNX2, TEX14, NXPE2, AGO2, LAMC2,
PLEKHG7, LYST, TMEM101, SORCS1, TLX3, KCNG3, ATF6, TMX4, UGT1A1, OPN1SW, ADI1, CFH, FMOD, GNG3, CDC42EP4, RAB11FIP2, ADGRB3, OR52H1, GAB2, OR14I1, FAM227B, RAB3A, LHPP, INPPL1, ADAMTS18,
SPMIP3, GALK1, ZNF114, SMURF1, USP4, FAM3A, GAS7, KXD1, CHST6, ZNF778, LMO2, PRTG, PHF6, SCRG1, BNIP5, STEAP1B, GLRA3, TAAR2, RANBP6, CHRNA10, MGAT4C, PAX1, ZNF449, SLC19A3, ZFP57,
DENND2C, RAD21L1, OR8J1, FABP4, ARID3B, SLC28A3, GZMM, XAF1, NOCT, PEDS1, CD27, UMODL1, CD209, PCDH20, IFT57, RERE, AP3B1, OR2T6, FAM9A, ARHGEF33, CPT1C, SLC5A8, FOXC1, FAM20C, SEL1L2,
PDXDC1, MYADM, TPRN, GAS2, SOCS6, ITGA9, AOC2, ELOVL1, BTNL8, CACHD1, PRKAG2, ZSCAN25, APOBEC3D, TEX35, GP1BB, PLXNA4, SYT3, HIBADH, NKAPL, GAS2L2, GAS1, SCAF8, RASSF4, WDR44, IFNW1,
CNTNAP5, FBXO47, OR6C4, SOAT1, SRGAP3, PLA2G4D, GSDMD, KLHL18, BNIP3, ADD2, GABRA6, NECAP2, HS6ST3, RAB14, SERPINB1, TCEAL5, TCF21, SLC26A1, ANXA8L1, RSPH1, UTF1, CHRNB1, KISS1R, BPNT2, SEC23B,
PICALM, PIK3CD, ARSK, AGTR1, KLK11, ZPBP2, EPHB4, NAT14, CDCA7, UBE4A, CDK3, CFAP96, EMILIN2, TFEB, SEMA3F, TRIM32, ARHGAP45, TBC1D26, ZDHHC11, PBX2, FCN2, ZNF513, SH3BP5L, TIGD4, AKAP7,
IFIT3, UGT8, EHD1, NT5C, ZNF605, PPP1R37, FAM131C, MMP15, TGFB1I1, DACT1, IDO1, OR5B3, LAIR1, NLGN1, AIF1, SSH1, GRAMD1B, MC4R, STARD4, VWA5B2, ZNF112, ZNF157, NUDT7, PRKAA1, EIF1B,
DNAJC3, GCM2, STIM2, SPINK9, BLTP3A, ZDHHC15, KRTAP15-1, MTA3, NRXN2, GANAB, ICAM4, ZDBF2, TM4SF1, NEK7, OAZ1, ABCB10, NR4A3, SETBP1, SLC38A9, DYNC2H1, NUDT6, HES3, CITED2, GRAMD4, NHSL1,
TNFSF18, TREML2, STK24, HSD11B1, IYD, ADCK5, CATSPER3, CADM3, MYH8, NPPB, PRRG1, GLP2R, MTA2, ZNF564, UBE2J2, SEC22A, FAM241B, ZNF700, CREB3L4, CHSY1, TIE1, UGDH, UROS, MAGEB18, NHLRC1,
TBC1D5, CTSK, ZNF134, ACTBL2, ZNF792, STK17B, FMC1, KPRP, KIR3DL1, ZNF311, HTRA2, TEKT2, OR8B4, PDPN, TMEM9, SLC5A3, FBLN1, ABCC10, SLC25A10, TNFAIP2, CYP2A7, TMEM100, METTL26, PPBP, PRLR,
PHKB, NT5C2, TEX36, PROCA1, L1TD1, LGMN, F9, BTBD17, KIAA0586, ZNF416, ANKRD40, DDI2, SYAP1, G6PC1, GOLGA5, LGALS14, DMGDH, ASZ1, ACADSB, TMT1B, FER1L6, MAP3K19, IFNA1, BTBD10, KYAT1,
COLEC12, MS4A7, RTCA, APLF, UPK1B, ECHDC2, TNNT3, ANO4, TECR, TAS1R3, CYP4V2, TMEM143, CD7, SPMIP5, SLC37A2, SP2, TAS2R43, REX1BD, TRPM8, TAF7L, DCN, PDK3, USF3, DEFB118, HAGH,
UBE2QL1, ZNF324, TMEM210, WDR19, GARIN6, IL18, FAM47C, RNF224, SLC26A8, NOX1, ZNF578, BCL2A1, PCDHGB3, MYB, PANX2, COLEC10, ABHD17B, MARCHF6, CPXM2, SLC47A1, TTC8, OR51T1, UPF3A, SHC1, SIGLEC6,
FOXF2, TTC12, PI16, SLITRK2, CYB5A, STK31, SV2A, ENPP1, FAM194C, SUN1, OR4F6, SOS1, SYCP2L, H4C7, CTSL, PTPN13, KLHL2, MEMO1, ZNF17, CASP9, ERI2, CACFD1, C2orf76, MUC17, TWF2,
SLMAP, LAMA1, ZBTB37, OR9A4, TLCD5, ACOT12, EPCAM, GLYAT, ZNF177, GNRHR, PHF21B, MAGEC2, OPHN1, H3C10, DECR1, GEM, SLCO6A1, RWDD1, EVA1A, EFCAB12, MYOCD, MMP23B, ARL8B, EDAR, SDF4,
H2BC1, IMPACT, GC, PRPS1L1, STX17, OCIAD2, KLK8, ENPP6, TGFBRAP1, ZNF726, NXT2, TEKTL1, BCL9L, IGF2BP3, MAPK14, PNMA8B, ADGRV1, OR11H6, RBM12, SLC6A6, PCDHA3, DCP1B, EPB41L4A, RHBDF1, CIROZ,
CEP85L, LARP4B, ZNF776, TRIB3, DMTN, GAPT, NLRP8, TEX11, RSPO2, FBXO6, SHC3, TBX3, NUMBL, HTR3C, PRTN3, SMIM2, OR5B17, XCR1, PRSS12, KLHL13, CD276, GFI1, GPR180, AKR1B15, AGAP1,
OR6K2, SAMD11, DYDC2, SANBR, CCDC27, SNX29, ST6GAL1, ZMYND12, F8, NR2E1, ARHGEF5, PEX7, GBP6, KDR, GDI2, SH3GLB1, FBXO40, PPP1R1A, OR2J3, VCAN, SLC22A2, HPSE, CAB39, CCRL2, SIGLEC12,
GHR, GDAP1, NMNAT3, CHRNA4, CLMB, SMIM15, LST1, TOP3B, ACTN1, KIFC2, LDB1, ECI2, CDC14B, GLT8D1, F12, MID2, CPLANE2, UQCC1, SELENOW, ASCL5, PEX19, SYNRG, RAG1, APIP, STK17A,
TWF1, SLC27A5, LBH, CXorf66, CPA6, GNG7, CDK5RAP1, COL14A1, PTAFR, SLC27A2, CBFB, ZNF480, ANKRD55, ZNF250, CA10, ZFAND3, SACK1F, NT5DC2, OR2L5, FHL3, EPHX2, RESF1, ENPP7, PPL, MUC20,
ZFP36L2, EDIL3, PCCB, MTMR14, TSLP, MAMLD1, SERPINA10, CLSTN3, G6PC2, KDM5C, DAP, GADD45B, NSMAF, NISCH, MAF1, PIAS1, MNT, GYPA, SH2B1, FDFT1, TEKT5, NPPA, SKIL, SLCO1B3, PGAP3,
PRAG1, MYH13, RUFY1, LILRB4, PEAK1, LYVE1, POFUT4, BLNK, GLOD4, H1-2, GLRB, NDRG1, SIK1, CCR4, USP6NL, C8B, CKS2, PAK5, SEPTIN9, H2AC25, TDRD3, ZNF26, KBTBD2, OTUD6A, MPHOSPH9,
CCER2, KIF6, RAB3IP, LRRC46, OR4N2, CERS2, LY86, SLC5A1, TMEM59, RAB29, NTN4, MAGED2, CALML5, RAC3, AMBRA1, COL8A2, KIAA0319, EN2, SYNJ2BP, RNF32, ROCK2, RAB17, CORO6, SRPK2, PMCH,
ATP5MK, OR5D16, SYCP3, INSC, EDDM3B, GPR162, CEP72, UTS2R, PBXIP1, ZNF519, SCAMP5, LRRD1, CA9, MYO18A, YOD1, SMIM7, GPR137C, ASPSCR1, HPCA, HMBS, ZNF543, CDKL1, PAPPA, DENND1B, ARL4D,
HSD17B14, ARFGEF3, PCDHAC1, ZNF443, KANSL1L, MMEL1, ACOT6, F10, OTOP2, CUTA, MYOF, FILIP1L, MTRF1, ANGPT2, JAKMIP1, TIFA, SRSF12, FN3KRP, TMEM167A, CCDC60, GOLGA8N, OR4K1, ZNF701, PSAT1, OR2T8,
RASA4, NOTCH1, GABARAPL1, ULBP2, MACROH2A2, AKAP3, MYO3B, SP100, CLK2, CNTN1, HPGDS, HOXA9, ANO6, MCCD1, H2AC11, MEGF6, MSTN, CDKL2, HOXC10, PLEKHH2, BORCS7, KLHL27, RPRD2, SLC22A23, BTN3A2,
BHMT2, ZNF518B, SLC6A20, SOX30, PIK3C2G, FUCA2, STRIP1, FBXL17, GPIHBP1, AHI1, TMEM202, TM4SF20, ZNF813, KCNB1, CHL1, OAS3, YME1L1, EVL, FNDC10, GTSF1, TNNI3, OR52I1, CLDN19, UXS1, OR6C6,
LIMD1, DHRS4, C9, IDUA, CSRNP1, DSCAML1, SP140L, NFRKB, ZNF556, MKI67, GBP4, CRTAC1, ZC2HC1C, SP8, PCDHGC3, BAG3, VSNL1, ABCG1, FUT2, LTF, FBXL2, GRIK5, ADAMTSL3, CUTC, ERRFI1,
DNAJC14, CCDC158, FASTKD3, FCRL4, PEX13, FAM111B, C8orf88, BEX1, C1QTNF8, YPEL1, MAN2C1

Set: EM2
Chronic Myeloid Leukemia, BCR-ABL1+ cell line (Cancer Dependency Map)
Link: https://depmap.org/portal/cell_line/ACH-000295
